Organism: Homo sapiens
Source: Enrichr library DisGeNET
Set type: genes associated with a disease
Resource: https://www.disgenet.org

Genes (73):
- ALDH2 (aldehyde dehydrogenase 2 family member)
- APOA1 (apolipoprotein A1)
- APOA2 (apolipoprotein A2)
- APOC2 (apolipoprotein C2)
- ATP2A1 (ATPase sarcoplasmic/endoplasmic reticulum Ca2+ transporting 1)
- ATP2A2 (ATPase sarcoplasmic/endoplasmic reticulum Ca2+ transporting 2)
- BRCA1 (BRCA1 DNA repair associated)
- BUB1 (BUB1 mitotic checkpoint serine/threonine kinase)
- CCR5 (C-C motif chemokine receptor 5)
- CEBPA (CCAAT enhancer binding protein alpha)
- CELF1 (CUGBP Elav-like family member 1)
- CKM (creatine kinase, M-type)
- CLCN1 (chloride voltage-gated channel 1)
- CNBP (CCHC-type zinc finger nucleic acid binding protein)
- CTCF (CCCTC-binding factor)
- CTSD (cathepsin D)
- CXCR4 (C-X-C motif chemokine receptor 4)
- DDX6 (DEAD-box helicase 6)
- DIANPH
- DM1-AS (DM1 locus antisense RNA)
- DMD (dystrophin)
- DMPK (DM1 protein kinase)
- ERBB2 (erb-b2 receptor tyrosine kinase 2)
- ESR1 (estrogen receptor 1)
- GAD2 (glutamate decarboxylase 2)
- GEM (GTP binding protein overexpressed in skeletal muscle)
- GSK3B (glycogen synthase kinase 3 beta)
- HFE (homeostatic iron regulator)
- HGF (hepatocyte growth factor)
- HNRNPC (heterogeneous nuclear ribonucleoprotein C)
- HNRNPDL (heterogeneous nuclear ribonucleoprotein D like)
- HNRNPH1 (heterogeneous nuclear ribonucleoprotein H1)
- HNRNPH2 (heterogeneous nuclear ribonucleoprotein H2)
- HSPD1 (heat shock protein family D (Hsp60) member 1)
- IFNA1 (interferon alpha 1)
- IFNA13 (interferon alpha 13)
- IFNG (interferon gamma)
- IGFBP5 (insulin like growth factor binding protein 5)
- IL10 (interleukin 10)
- IL23A (interleukin 23 subunit alpha)
- IL6 (interleukin 6)
- INSR (insulin receptor)
- KIR3DL1 (killer cell immunoglobulin like receptor, three Ig domains and long cytoplasmic tail 1)
- LDB3 (LIM domain binding 3)
- LILRB1 (leukocyte immunoglobulin like receptor B1)
- LILRB2 (leukocyte immunoglobulin like receptor B2)
- MAL (mal, T cell differentiation protein (MAL blood group))
- MBNL1 (muscleblind like splicing regulator 1)
- MBNL2 (muscleblind like splicing regulator 2)
- MIR126 (microRNA 126)
- MIR130A (microRNA 130a)
- MIR206 (microRNA 206)
- MIR27B (microRNA 27b)
- MORF4L1 (mortality factor 4 like 1)
- MSH3 (mutS homolog 3)
- MYH14 (myosin heavy chain 14)
- NEK6 (NIMA related kinase 6)
- NKX2-5 (NK2 homeobox 5)
- PNO1 (partner of NOB1 homolog)
- PRRT2 (proline rich transmembrane protein 2)
- PTBP1 (polypyrimidine tract binding protein 1)
- PTH (parathyroid hormone)
- RBFOX1 (RNA binding fox-1 homolog 1)
- RBMS3 (RNA binding motif single stranded interacting protein 3)
- RMI2 (RecQ mediated genome instability 2)
- RYR1 (ryanodine receptor 1)
- SCN5A (sodium voltage-gated channel alpha subunit 5)
- SIX5 (SIX homeobox 5)
- SPEN (spen family transcriptional repressor)
- SRRM2 (serine/arginine repetitive matrix 2)
- TNF (tumor necrosis factor)
- TRBV20OR9-2 (T cell receptor beta variable 20/OR9-2 (non-functional))
- XPO1 (exportin 1)

Set: MYOTONIC DYSTROPHY 1
